# Homocystinuria-Megaloblastic Anemia Due to Defect in Cobalamin Metabolism, cblG Complementation Type

Organism: Mus musculus
Source: SMPDB, Enrichment Map gene sets
Note: members projected from human orthologs

Genes (15):
- Bhmt (betaine-homocysteine methyltransferase)
- Mtap (methylthioadenosine phosphorylase)
- Mthfr (methylenetetrahydrofolate reductase)
- Msrb2 (methionine sulfoxide reductase B2)
- Mat2a (methionine adenosyltransferase 2A)
- Dnmt1 (DNA methyltransferase 1)
- Mars1 (methionine-tRNA synthetase 1)
- Chdh (choline dehydrogenase)
- Cth (cystathionine gamma lyase)
- Mat2b (methionine adenosyltransferase 2 non-catalytic beta subunit methionine)
- Shmt1 (serine hydroxymethyltransferase 1 (soluble))
- Msrb3 (methionine sulfoxide reductase B3)
- Il4i1 (interleukin 4 induced 1)
- Cbs (cystathionine beta-synthase)
- Srm (spermidine synthase)

Identifier: SMP0000570
